L-leucine transmembrane transporter activity
Xenopus tropicalis, Gene Ontology annotations

Enables the transfer of L-leucine from one side of a membrane to the other. L-leucine is 2-amino-4-methylpentanoic acid.

Identifier: GO:0015190
Parent terms: is a neutral L-amino acid transmembrane transporter activity; is a L-amino acid transmembrane transporter activity; is a branched-chain amino acid transmembrane transporter activity
Aspect: molecular function
Evidence codes: ISS sequence or structural similarity

Genes annotated directly (1):
- slc43a2 (solute carrier family 43 (amino acid system L transporter), member 2): enables, ISS
